Organism: Homo sapiens
Source: Enrichr library Jensen TISSUES
Set type: genes or proteins expressed in a tissue or cell type
Resource: http://tissues.jensenlab.org/

Genes (17):
- DYNLT1 (dynein light chain Tctex-type 1)
- NDUFB9 (NADH:ubiquinone oxidoreductase subunit B9)
- CYTH3 (cytohesin 3)
- NDUFA6 (NADH:ubiquinone oxidoreductase subunit A6)
- CRYBB3 (crystallin beta B3)
- TNFRSF10B (TNF receptor superfamily member 10b)
- HLA-B (major histocompatibility complex, class I, B)
- TNFRSF10A (TNF receptor superfamily member 10a)
- CYTIP (cytohesin 1 interacting protein)
- TNFRSF25 (TNF receptor superfamily member 25)
- SCARNA28 (small Cajal body-specific RNA 28)
- HLA-A (major histocompatibility complex, class I, A)
- MAGIX (MAGI family member, X-linked)
- TOR1B (torsin family 1 member B)
- MIS18A (MIS18 kinetochore protein A)
- CRYBB2 (crystallin beta B2)
- MRAP (melanocortin 2 receptor accessory protein)

Gene set: b21
